Phenotype: kidney cyst
Species: Rattus norvegicus
Database: Rat Genome Database, Mammalian Phenotype annotations
Description: presence of one or more abnormal membranous sacs in any portion of the pair of organs responsible for urine secretion
Identifier: MP:0003675
Synonyms: cystic kidney; cystic kidneys; kidney cysts; renal cyst; renal cysts
Parent terms: is a abnormal kidney morphology; is a abnormal cyst

Genes whose perturbation gives this phenotype (2):
- Ednra (endothelin receptor type A): PMID:12538737
- Ednrb (endothelin receptor type B): PMID:12538737
